GO term: adenylate cyclase activity
Species: Aspergillus nidulans FGSC A4
Database: Gene Ontology annotations
Description: Catalysis of the reaction: ATP = 3',5'-cyclic AMP + diphosphate.
Identifier: GO:0004016
Synonyms: adenylyl cyclase activity
Parent terms: is a cyclase activity; is a phosphorus-oxygen lyase activity
Aspect: molecular function
Evidence codes: IEA electronic annotation

Genes annotated directly (1):
- cyaA: enables, IEA
